Organism: Homo sapiens
Source: Rat Genome Database disease ontology annotations
Evidence codes: IEP expression pattern; IMP mutant phenotype

Genes annotated directly (3):
- PDGFRA (platelet derived growth factor receptor alpha): treatment, IMP PMID:22348015
- CCR2 (C-C motif chemokine receptor 2): IEP PMID:20582977
- KRAS (KRas proto-oncogene, GTPase): IMP PMID:23564351

Disease: myeloid sarcoma
An extramedullary tumor of immature MYELOID CELLS or MYELOBLASTS. Granulocytic sarcoma usually occurs with or follows the onset of ACUTE MYELOID LEUKEMIA.
Identifier: DOID:8683
Synonyms: Chloroma; chloromas; Extramedullary Myeloid Cell Tumor; extramedullary myeloid tumor; Granulocytic Sarcoma; Granulocytic Sarcomas
Parent terms: is a sarcoma; is a hematologic cancer; is a myeloid leukemia
